Organism: Homo sapiens
Source: Enrichr library Rummagene signatures
Set type: gene sets mined from supplementary tables of open-access papers
Resource: https://rummagene.com/

Labelled up (61):
ACSF2, AGXT2, AHCYL2, ANK1, BCKDHB, CA5B, CAT, CBR1, CLIC5, CYP11A1, DHRS4, DHRS4L1, DHRS4L2, EBP, ECH1, ECI1, EHHADH, EPPK1, ERO1B, FBXO21, FDFT1, GPD1L, GSTO1, HBB, HBD,
HSD11B2, HSD17B4, INSL3, IVD, MINPP1, PACSIN3, PEX10, PGLYRP2, PIGP, PNKD, PODN, PPP1R1A, PPP1R1B, RPL13, RPL18, RPL18A, RPL24, RPL27, RPL4, RPL6, RPS16, RPS8, S100A9, SCN2A, SQLE,
SULT1A1, SULT1A2, SULT1A3, SULT1A4, SULT1C3, SULT1C4, SULT2A1, TENM3, TMEM91, WASHC4, ZFAND2B

Gene list: PMC8167176-41598 2021 90676 MOESM6 ESM.xlsx-Up list-Gene Name
Study: PMC8167176
